regulation of morphogenesis of an epithelium (GO:1905330)
Drosophila melanogaster, FlyEnrichr library GO Biological Process 2018

Set type: genes annotated to a Gene Ontology biological process

Genes (21):
- hwt (heavyweight)
- CG15283 (uncharacterized protein)
- Pburs (Partner of Bursicon)
- Mks1 (Meckel syndrome, type 1)
- Mlp84B (Muscle LIM protein at 84B)
- par-1 (par-1)
- aop (anterior open)
- Vang (Van Gogh)
- stan (starry night)
- fwd (four wheel drive)
- Smox (Smad on X)
- CG31687 (uncharacterized protein)
- ds (dachsous)
- Akap200 (A kinase anchor protein 200)
- aPKC (atypical protein kinase C)
- baz (bazooka)
- CG10068 (uncharacterized protein)
- Pten (Phosphatase and tensin homolog)
- smp-30 (Senescence marker protein-30)
- gish (gilgamesh)
- CG11438 (uncharacterized protein)
